Regulon: LBD16 binding targets
Species: Arabidopsis thaliana
Database: Plant Cistrome DAP-seq (O'Malley et al. 2016)
Family: LOBAS2
Product: lateral organ boundaries-domain 16
GEO sample: GSM1925381
Assay: DAP-seq on native, methylated leaf genomic DNA
Peaks: 624
Target rule: peak summit from 1,000 bp upstream to 200 bp downstream of the gene start

Genes with a peak near their start (207):
AT1G54320 PRS3 IQD27 AT4G03630 IAA14 AT4G29250 AT5G09443 AT1G67760 AT1G75230 AT4G16748 AT4G32900 AT4G15650 NF-YC13 AT1G68200 AT5G15070 WRKY29 PCME AT3G48380 AT3G16160 AT2G25130 HTA12 AT4G28100 MTO1 RIP1 JAZ10
VEL1 SLP1 AT1G53010 AT3G09720 RPH1 AT4G22592 LBD4 MAPKKK15 PSAD-1 VAMP723 LBD11 AT1G52710 AT1G34110 CHR4 PnsL3 AT3G30380 MIR2111a COP13 AT1G49580 AT2G01010 DPB2 AT5G09450 GCN2 AT2G44525 AT1G45160
BGLU19 HCF109 AT1G49850 AT1G05060 RIC3 AT1G12310 AT1G30070 ASL9 RAD23B AT3G01435 AT3G14390 AT5G23820 AT5G54010 AT3G03456 AT3G44704 AT3G49890 AT2G48060 AT1G36980 PUB13 AT4G31020 AT2G22425 AT2G04090 ABCE2 AT1G53366 AT3G24030
CKS HDA18 AKR2 AT2G19630 AT1G15230 AT2G17650 AT4G03440 AT5G09380 AT3G21371 LBD41 AT1G10390 AT2G41905 AT4G03620 AT5G39535 AT4G15640 AT5G65320 AT5G65615 AT2G24330 BRXL1 AT1G73970 AT4G10140 ATSERAT3;1 AT3G25610 AT5G18320 U11/U12-31K
AT5G39230 LBD42 AT1G73980 AT1G79660 PELPK2 MORF6 HMGA AT1G01540 AT3G41761 AT1G68360 SPPA AT1G28281 AT2G14878 AT3G07185 AT5G27970 AT5G53270 AT1G53530 scpl1 AT4G03443 AT3G45460 AT5G09390 SR34a AT3G56470 AT4G25770 AT1G25530
BARD1 AT1G21738 SCAMP2 TPPG AT1G04445 AT5G47540 PSB27 UMAMIT1 AT4G10010 AT5G23130 MAPKKK18 AT4G02760 AT5G65560 AT1G44740 AT3G21610 AT5G09445 SKL2 AT2G01023 PHT3;3 AT1G53645 AT2G37840 CLC-E ERF4 AT3G21380 EXO70B2
AT5G52420 AGD6 AT2G42990 AT5G42610 AT1G49650 UBQ1 AT1G15240 AT3G61280 JMJD5 AT4G32030 SCRL23 GNA1 AT4G17990 STY1 AT3G01580 TIR1 AT1G11175 AT1G78620 AT1G64430 E2F1 AT1G53370 AT1G66245 AT2G35140 AT3G04900 SHA
AT3G61260 SCI1 emb1473 AT5G55800 GLK2 AT2G29500 AT1G74060 AT3G18050 PPD1 TRP1 AT1G30630 AT3G07180 AT4G36150 IMD2 AT1G31220 AT4G14990 CDPK6 AT2G29510 AT3G56460 AT3G58930 AT1G15825 AT5G05370 AT1G10020 AT5G43245 SCRL13
AT4G36140 AT4G10130 AT5G49640 AT5G03370 AT4G23950 AT2G35605 NOV
